# Head

Organism: Homo sapiens
Source: Enrichr library PhenGenI Association 2021
Set type: genes mapped to variants associated with a trait
Resource: https://www.ncbi.nlm.nih.gov/gap/phegeni

Genes (14):
- CRHR1 (corticotropin releasing hormone receptor 1)
- SBNO1 (strawberry notch homolog 1)
- GRXCR1 (glutaredoxin and cysteine rich domain containing 1)
- HMGA2 (high mobility group AT-hook 2)
- ANKRD16 (ankyrin repeat domain 16)
- CRACR2B (calcium release activated channel regulator 2B)
- NIBAN1 (niban apoptosis regulator 1)
- NCOA4P1 (nuclear receptor coactivator 4 pseudogene 1)
- RPS2P21 (ribosomal protein S2 pseudogene 21)
- TIMP2 (TIMP metallopeptidase inhibitor 2)
- MBOAT1 (membrane bound glycerophospholipid O-acyltransferase 1)
- CD151 (CD151 molecule (Raph blood group))
- EVA1A (eva-1 homolog A, regulator of programmed cell death)
- MIR625 (microRNA 625)
